Organism: Drosophila melanogaster
Source: Alliance of Genome Resources disease annotations
Evidence codes: IEA electronic annotation

Associated genes (1):
- fra (frazzled): implicated via orthology, IEA based on DCC (Hsa)

Disease: mirror movements 1
A congenital mirror movement disorder characterized by mirror movements and/or agenesis of the corpus callosum that has material basis in heterozygous mutation in the DCC gene on chromosome 18q21, with incomplete penetrance.
Identifier: DOID:0070636
Synonyms: BIMANUAL SYNERGIA; congenital mirror movements; DEVELOPMENTAL SPLIT BRAIN SYNDROME; MIRROR MOVEMENTS 1 AND/OR AGENESIS OF THE CORPUS CALLOSUM; MRMV1
Parent terms: is a autosomal dominant disease; is a congenital mirror movement disorder; is a Dyskinesias
